# HSF1 (heat shock transcription factor 1)

Organism: Homo sapiens
Source: TransmiR v3, literature

Activated microRNAs (3):
- hsa-mir-135b: PMID 25537516
- hsa-mir-214: HEK-293T, ChIP, Luciferase reporter assay; PMID 37114961
- hsa-mir-432: PMID 25280995
